genomic imprinting
Drosophila melanogaster, Gene Ontology annotations

The establishment of epigenetic modifications (imprints) during gametogenesis, and propagation of these imprints during the organism's life. Genomic imprinting leads to an asymmetry between the maternal and paternal alleles and differential expression of the corresponding alleles. This can happen through heterochromatin formation or differential chromatin loop formation.

Identifier: GO:0071514
Synonyms: DNA imprinting; establishment of genomic imprinting; genetic imprinting
Parent terms: is a epigenetic programming of gene expression; part of germ cell development
Aspect: biological process
Evidence codes: IMP mutant phenotype

Genes annotated directly (1):
- CTCF (CTCF): involved in, IMP PMID:20673338
